ZIC5 (Zic family zinc finger 5)
Homo sapiens, ChEA3 tissue library, colon

Content: genes co-expressed with the factor in samples of this tissue

Co-expressed genes (300):
TWNK, ZIC2, HASPIN, PDP1, FOXD1, RP11-253M7.3, WNT16, FBXO5, BYSL, TSSK5P, CDT1, ADNP2, ALYREF, MAGEA2B, TCEA1P4, POLR3G, EXOSC9, M1AP, TICRR, CYCSP10, CTU2, MAGEA2, CST6, KRTAP2-5P, CILP2,
RRS1, TMEM201, AC091180.1, UBE2FP3, GEMIN4, SLC35F3, CHD5, NAT10, NOP14, MYC, CYB5D1, NUP188, ELAC2, HBE1, MTHFD1L, YRDC, COX6B1P5, AC037482.2, HSP90AB1, MAGEB2, NOC2L, RHOQP1, GTF3C4, GCSH, CTC-571O20.1,
NPM3, EPOP, DDX47, KBTBD6, MKI67, SMG8, TBCAP3, PNPLA5, PRMT5, DDN, RAC3, BAG4, C1QBP, MCM3, GTSF1, NMU, MIPEPP1, NME1, SCGB3A2, ZNF324, KRTAP2-3, SUPT16H, LMNB2, KLHL17, ORC1,
DUSP4, GRPEL1, IRS1, AC087350.1, NKRF, MCIDAS, UTP18, RP11-602M11.4, RP11-248C1.4, RPUSD2, CCNE1, PWP2, TRAP1, CSAG3, MCM5, NCAPG, SSRP1, MCM2, NPW, KTI12, GPAT2, CH17-38B12.4, RP13-1056D16.2, DNAAF5, DNAAF3,
THOC3, CCT8, NXPH4, NOL6, PARP2, RP11-87N3.6, TYW2, POMGNT2, MED26, ABCF2, SMARCC1, ABHD10, NOM1, BMS1, BRPF1, HMGB2, CBX8, CCT2, STIP1, NUP93, MSTO2P, AP3S1, KDM1A, DHX9, RECQL4,
FOSL1, RP11-231P20.5, DNMT1, XRCC6, ZBTB6, PHF5A, FTSJ3, CTA-276O3.4, PARP1, SLC39A6, RP11-397G5.2, ARL14EPL, PDCD11, PPAT, MCM4, PLK4, RP11-1072C15.1, BOP1, RP11-627K11.3, AUNIP, ADO, SLC27A6, H2AX, RP13-685P2.7, WDR43,
GABRQ, OVGP1, GABRD, TPRKBP2, PABIR2, UBFD1, ELFN2, TNNT1, CDC25A, FEN1, ZNF281, ATP6V1E2, RRP9, ZNF35, RPS20P31, WDR46, AACSP1, CRLF1, SRSF2, MCM6, HOXC9, MIEF1, PHLDA1, BBS10, GTPBP4,
GCAT, EIF1AD, RTN4RL2, WNT10B, ERCC6L, MCTS2, CDK2, TAF1A, RP11-224O19.4, PPP1R1C, ZBTB39, POLR1B, RBAK, WDR3, UNG, UNC5A, PRPS1P2, RPA1, TRIB1, AC018867.1, LARGE2, UBE2O, RAD23B, OVOL3, AGPAT5,
SF3B2, IPO4, UQCC4, MAGEA3, ABHD17AP3, METRN, CCT3, AKAP12, ZNF8-ERVK3-1, FOXD4, TSPAN5, KCNT1, NIFKP9, PHF13, TYMS, HEATR6, EXO1, OTX1, PRPF8, ACTR5, NCAPD2, DDX46, MYEOV, SLC10A4, PES1,
TBC1D30, DEPDC1B, ZNF142, ILF2, PBK, GART, RP11-214K3.5, KLK8, NCAPG2, QSOX2, GINS2, PCGF6, MAGEB17, SERTAD2, MAK16, RUVBL2, FBXO45, CCT6A2P, NOP2, POLR1E, CPNE7, MRM2, SIX4, SUPT4H1P1, SRRM5,
PMAIP1, FKBP4, ZNF367, PDF, ADGRL1, MSX1, MCMBP, GFY, GPR3, ZNF689, IRX4, XPO5, TSR1, VARS1, SAPCD2P3, PUF60, DUSP9, FRMD5, TRIM28, DHX37, UNC13A, DDX10, RP11-475I24.7, EMC1, SHCBP1,
DDX28, TCP1, BIRC5, CCT7, GCN1, NT5C3B, RP4-756H11.4, CIBAR1, UHRF1, SNRPFP4, CDC20, HPS6, YARS1, RP13-672B3.5, ZNF317, MRTO4, LRRK1, PGAM5, ATAD3A, RP11-573D15.1, RP13-638C3.6, RPL22L1, USP39, CCNB3, SLC3A2
